Curated Gene Ontology annotations of one organism
Evidence codes: ISS sequence or structural similarity

11-cis retinal binding (molecular function, GO:0005502)
- rho (Rhodopsin): enables, ISS

G protein-coupled photoreceptor activity (molecular function, GO:0008020)
- rho: enables, ISS

membrane (cellular component, GO:0016020)
- rho: located in, ISS

photoreceptor disc membrane (cellular component, GO:0097381)
- rho: located in, ISS

plasma membrane (cellular component, GO:0005886)
- rho: located in, ISS

G protein-coupled opsin signaling pathway (biological process, GO:0016056)
- rho: involved in, ISS

absorption of visible light (biological process, GO:0016038)
- rho: involved in, ISS

transducin-mediated opsin signaling pathway (biological process, GO:0141190)
- rho: involved in, ISS

Organism: Procottus jettelesii
